GO term: regulation of exocytosis
Species: Candida dubliniensis CD36
Database: Gene Ontology annotations
Description: Any process that modulates the frequency, rate or extent of exocytosis.
Identifier: GO:0017157
Parent terms: is a regulation of vesicle-mediated transport; is a regulation of secretion by cell
Regulates: regulates exocytosis
Child terms with annotated genes: positive regulation of exocytosis (2)
Aspect: biological process
Evidence codes: IEA electronic annotation

Genes annotated directly (1):
- CDC42 (Rho family GTPase): acts upstream of or within, IEA

Further genes annotated to more specific terms (2):
- CBK1 (serine/threonine protein kinase)
- YPT31 (Rab family GTPase)
